Organism: Rattus norvegicus
Source: Gene Ontology annotations
Aspect: biological process
Evidence codes: IDA direct assay; IEP expression pattern; ISO sequence orthology

Genes annotated directly (19):
- Gpam (glycerol-3-phosphate acyltransferase, mitochondrial): involved in, IEP PMID:19053045
- Slc2a5 (solute carrier family 2 member 5): involved in, ISO
- Tnf (tumor necrosis factor): involved in, IEP PMID:12364855
- Adipor2 (adiponectin receptor 2): involved in, IEP PMID:23797890
- Slc34a2 (solute carrier family 34 member 2): involved in, IEP PMID:18400728
- Aldob (aldolase, fructose-bisphosphate B): involved in, IEP PMID:2984252
- Ager (advanced glycosylation end product-specific receptor): involved in, IEP PMID:21704028
- Srebf1 (sterol regulatory element binding transcription factor 1): involved in, IEP PMID:11934685
- Ca1 (carbonic anhydrase 1): involved in, IEP PMID:9329751
- Gckr (glucokinase regulator): involved in, IDA PMID:14627435; ISO
- Si (sucrase-isomaltase): involved in, IEP PMID:15539244
- Lcn2 (lipocalin 2): involved in, IEP PMID:24587658
- Nos2 (nitric oxide synthase 2): involved in, IEP PMID:10997722
- Ptgs2 (prostaglandin-endoperoxide synthase 2): involved in, IEP PMID:17883899
- Pik3r1 (phosphoinositide-3-kinase regulatory subunit 1): involved in, IEP PMID:17976658
- Krt18 (keratin 18): involved in, IEP PMID:29989845
- Ppargc1a (PPARG coactivator 1 alpha): involved in, IEP PMID:23269653
- Nos3 (nitric oxide synthase 3): involved in, IEP PMID:12154112
- Khk (ketohexokinase): involved in, IEP PMID:18346472

Further genes annotated to more specific terms (4):
Pck1, Ppara, Slc26a6, Xbp1

GO term: response to fructose
Any process that results in a change in state or activity of a cell or an organism (in terms of movement, secretion, enzyme production, gene expression, etc.) as a result of a fructose stimulus.
Identifier: GO:0009750
Synonyms: response to fructose stimulus
Parent terms: is a response to hexose
Child terms with annotated genes: cellular response to fructose stimulus (6)
